GO term: cAMP binding
Species: Bos taurus
Database: Gene Ontology annotations
Description: Binding to cAMP, the nucleotide cyclic AMP (adenosine 3',5'-cyclophosphate).
Identifier: GO:0030552
Synonyms: 3',5' cAMP binding; 3',5'-cAMP binding; adenosine 3',5'-cyclophosphate binding; cyclic AMP binding
Parent terms: is a cyclic nucleotide binding; is a adenyl ribonucleotide binding; is a anion binding
Aspect: molecular function
Evidence codes: IBA biological aspect of ancestor; IDA direct assay; IEA electronic annotation; IPI physical interaction; ISS sequence or structural similarity

Genes annotated directly (12):
- RAPGEF2 (Rap guanine nucleotide exchange factor 2): enables, IDA PMID:23800469; ISS
- CNGA1 (cyclic nucleotide gated channel subunit alpha 1): enables, ISS; IEA
- PDE10A (phosphodiesterase 10A): enables, IEA
- HCN1 (hyperpolarization activated cyclic nucleotide gated potassium channel 1): enables, IEA
- PRKAR2B (protein kinase cAMP-dependent type II regulatory subunit beta): enables, IBA
- CNBD2 (cyclic nucleotide binding domain containing 2): enables, IBA
- POPDC1 (popeye domain cAMP effector 1): enables, IEA
- POPDC3 (popeye domain cAMP effector 3): enables, IBA; IEA
- PRKAR2A (protein kinase cAMP-dependent type II regulatory subunit alpha): enables, IBA
- MAP2 (microtubule associated protein 2): enables, IPI with 3',5'-cyclic dAMP PMID:2561973
- PRKAR1A (protein kinase cAMP-dependent type I regulatory subunit alpha): enables, ISS; IBA; IEA
- CNGB1 (cyclic nucleotide gated channel subunit beta 1): enables, IEA; ISS
